PMC7206055-41598 2020 64903 MOESM1 ESM.xls-XJ Vs RJ down-Unnamed 6
Homo sapiens, Enrichr library Rummagene signatures

Study: PMC7206055
Set type: gene sets mined from supplementary tables of open-access papers
Resource: https://rummagene.com/

Labelled down (58):
ADCY6 AGPAT1 APLP2 ATP6V1B2 CAPN2 CD1D CD9 CDC27 CDKN1C CNN1 CRBN CREBZF CYP1A1 DES DGAT1 DNM1L ERP29 FAN1 FERMT2 FTO GATM GCG GKN1 GPR180 HAT1
INHA ITLN1 ITLN2 MFSD6 OXT PHF14 PLS1 PNN POMC PPP4R3A PRPF6 PYGB PYGL RANBP3 RPS20 SBSN SDF2 SELP SERF2 SERPINB8 SLC25A4 SLC2A1 SLC2A5 SLC35F2 SPRY1
STOM SYNCRIP TCEA1 TFF3 TST UBE2E1 VEGFA XAB2
